GO term: negative regulation of autophagy
Species: Bos taurus
Database: Gene Ontology annotations
Description: Any process that stops, prevents, or reduces the frequency, rate or extent of autophagy. Autophagy is the process in which cells digest parts of their own cytoplasm.
Identifier: GO:0010507
Parent terms: is a negative regulation of catabolic process; is a regulation of autophagy
Regulates: negatively regulates autophagy
Child terms with annotated genes: negative regulation of macroautophagy (17); negative regulation of autophagy of mitochondrion (2); negative regulation of chaperone-mediated autophagy (3)
Aspect: biological process
Evidence codes: IBA biological aspect of ancestor; IEA electronic annotation; ISS sequence or structural similarity

Genes annotated directly (5):
- BCL2 (BCL2 apoptosis regulator): involved in, ISS
- CPTP (ceramide-1-phosphate transfer protein): involved in, IEA; ISS
- DAP (death associated protein): involved in, IBA; IEA
- LEP (leptin): involved in, IEA; ISS
- RRAGA (Ras related GTP binding A): involved in, ISS; IBA

Genes annotated directly: involved in, IBA (8):
LOC507930, LOC521746, TPT1, DAPL1, RRAGB, RRAGD, MTMR9, LOC539009

Genes annotated directly: involved in, IEA (16):
EIF4G2, AKT1, MTOR, IL10, FOXK1, BMF, RASIP1, KDM4A, RPTOR, EIF4G1, SIRT2, IL10RA, EP300, STAT3, WNK1, LEPR

Further genes annotated to more specific terms (20):
SMCR8, PHF23, FEZ2, SNCA, CTSA, PPTC7, FEZ1, LRRK2, QSOX1, FBXL4, TMEM39A, CLEC16A, LZTS1, SNRNP70, EGFR, UBQLN4, MTM1, USP36, HDAC6, NRBP2
